Organism: Homo sapiens
Source: DISEASES (Jensen lab), knowledge channel; confidence from 1 to 5

Genes annotated directly (1):
- UBE3B (ubiquitin protein ligase E3B): confidence 5, MedlinePlus

Term: Kaufman oculocerebrofacial syndrome
A syndromic intellectual disability characterized by developmental delay, growth retardation with a small head circumference, facial dysmorphisms, and low cholesterol levels that has material basis in homozygous or compound heterozygous mutation in the UBE3B gene on chromosome 12q24.11.
Identifier: DOID:0111456
Synonyms: blepharophimosis-ptosis-intellectual disability syndrome; blepharophimosis-ptosis-mental retardation syndrome; BPIDS; BPID syndrome; KOS; oculocerebrofacial syndrome, Kaufman type
Parent terms: is a autosomal recessive disease; is a syndromic intellectual disability; is a blepharophimosis; is a microcephaly; is a syndrome; is a Facies; is a Congenital Limb Deformities
